GO term: sulfur amino acid transmembrane transporter activity
Species: Escherichia coli K-12
Database: Gene Ontology annotations
Description: Enables the transfer of sulfur amino acids from one side of a membrane to the other. Sulphur amino acids contain sulfur in the form of cystine, methionine or their derivatives.
Identifier: GO:0000099
Synonyms: sulphur amino acid transmembrane transporter activity
Parent terms: is a carboxylic acid transmembrane transporter activity; is a sulfur compound transmembrane transporter activity
Child terms with annotated genes: L-cystine transmembrane transporter activity (4); L-cysteine transmembrane transporter activity (4); methionine transmembrane transporter activity (3)
Aspect: molecular function
Evidence codes: IDA direct assay; IEP expression pattern; IMP mutant phenotype

Genes annotated directly (2):
- tcyP (cystine/sulfocysteine:cation symporter): enables, IDA PMID:27481704
- yijE (cystine exporter): enables, IEP PMID:25346166; IMP PMID:25346166

Further genes annotated to more specific terms (10):
- bcr (multidrug efflux pump Bcr)
- cydC (heme ABC transporter subunit CydC)
- cydD (heme ABC transporter subunit CydD)
- cyuP (L-cysteine importer)
- metI (L-methionine/D-methionine ABC transporter membrane subunit)
- metN (L-methionine/D-methionine ABC transporter ATP binding subunit)
- tcyJ (cystine ABC transporter periplasmic binding protein)
- tcyL (cystine ABC transporter membrane subunit)
- tcyN (cystine ABC transporter ATP binding subunit)
- yjeH (L-methionine/branched chain amino acid exporter)
